protein-malonyllysine demalonylase activity
Gallus gallus, Gene Ontology annotations

Catalysis of the reaction: N(6)-malonyl-L-lysyl-[protein] + NAD+ + H2O = 2''-O-malonyl-ADP-D-ribose + nicotinamide + L-lysyl-[protein].

Identifier: GO:0036054
Synonyms: peptidyl-malonyllysine demalonylase activity; protein lysine demalonylation activity; protein malonyl lysine demalonylation activity
Parent terms: is a hydrolase activity, acting on carbon-nitrogen (but not peptide) bonds, in linear amides; is a catalytic activity, acting on a protein
Aspect: molecular function
Evidence codes: IBA biological aspect of ancestor; IEA electronic annotation; ISS sequence or structural similarity

Genes annotated directly (1):
- SIRT5 (sirtuin 5): enables, IEA; IBA; ISS
